Organism: Homo sapiens
Source: Harmonizome dataset InterPro Predicted Protein Domain Annotations
Set type: protein domain
Association: protein-protein domain associations by sequence similarity to domain signatures
Measurement: association by computational motif search

Genes (32):
ATRX, BTAF1, CHD1, CHD1L, CHD2, CHD3, CHD4, CHD5, CHD6, CHD7, CHD8, CHD9, EP400, ERCC6, ERCC6L, ERCC6L2, HELLS, HLTF, INO80, RAD54B, RAD54L, RAD54L2, SHPRH, SMARCA1, SMARCA2,
SMARCA4, SMARCA5, SMARCAD1, SMARCAL1, SRCAP, TTF2, ZRANB3

Set: SNF2-related
Link: https://www.ebi.ac.uk/interpro/entry/IPR000330
